Set: FES human kinase ARCHS4 coexpression
Species: Homo sapiens
Database: Enrichr library ARCHS4 Kinases Coexp
Set type: genes whose expression correlates most with the named gene across public RNA-seq samples
Resource: http://amp.pharm.mssm.edu/archs4

Genes (299):
CAT, IMPDH1, RASGRP2, NOD2, HRH2, FPR2, CD53, RHOG, MBOAT7, AP5B1, CLEC12A, PREX1, SELL, ARHGEF1, MOB3A, TNFSF13, CD244, ADGRE1, DOK3, SIRPB2, ZDHHC18, PSD4, GPSM3, RGS14, CD300LF,
DOCK2, TLR8, FLOT2, ABCA7, NADK, PTAFR, DENND1C, INPP5D, ARHGDIB, TGFB1, LILRB2, ITGAX, RGS19, FFAR2, ICAM3, TNFRSF14, IL17RA, MYD88, ITGAM, DBNL, LCP1, RNPEPL1, MAN2B1, JAML, SNX20,
LGALS9, GMIP, YPEL3, RAC2, MACROH2A1, B3GNT8, RNF166, SBNO2, SH3BP2, LRRC25, DOCK8, FLI1, CTSS, GLIPR2, TALDO1, BST1, MSRB1, NCF1C, LRCH4, ARHGAP4, CYTH4, LAPTM5, FCN1, XPO6, TAGLN2,
OSCAR, SECTM1, HDAC10, NCF2, KCNAB2, CSK, PPM1F, EFHD2, ARSA, ARHGAP30, RCSD1, FMNL1, HCK, ARAP1, TLR2, ARHGAP9, VASP, PPP1R18, CXCR1, IRAK3, LILRA1, ARHGAP27, PRKCD, CSF2RB, ADGRE2,
HK3, C11orf21, SIGLEC14, TNFRSF1A, SIGLEC10, WIPF1, LST1, SYK, ANKRD13D, PLEKHO2, TBXAS1, MAP3K11, SELPLG, RNF149, AOAH, SH2D1B, P2RX1, THEMIS2, TNFRSF10C, SPI1, SIGLEC5, CNPY3, TYK2, CPPED1, RASAL3,
LAIR1, RPS6KA1, LILRA5, TRABD, UBA7, FGR, RIPK3, MYO1G, PADI4, FRAT1, LILRA2, RNASE2, TNFSF12, NCKAP1L, RIN3, FAM78A, PLBD1, ABTB1, NFAM1, PILRA, TIPE2, DENND3, IFITM2, ADGRG3, ITGB2,
ZYX, ACAP1, BTK, MMP25, NFE2, HLA-C, SHKBP1, NCR2, LILRB3, P2RY13, CTDSP1, RASSF2, CCDC88B, C5AR1, RAB37, MICAL1, SASH3, NCF4, MYO1F, FERMT3, CORO7, RNASET2, NBEAL2, PIK3CD, IL6R,
AQP9, SMAP2, MYO15B, SAP25, LSP1, STAT6, MNDA, PTK2B, SH3BP1, VSIR, EML3, DOK1, APBB1IP, NLRC4, SIPA1, STING1, JAK3, SPN, HSH2D, FCGR3B, CXCR2, MFNG, COTL1, GLT1D1, PROK2,
RGL4, VAV1, FGD3, TYROBP, LYL1, LILRA6, WAS, S1PR4, HLA-E, GRK6, SIRPB1, AC018755.18, RELT, SLC46A2, PRAM1, IL16, ARHGAP45, CD1D, DPEP2, AC093162.5, TBC1D10C, TRPM2, LIMD2, ADGRE3, PRMT2IP,
PARP10, TYMP, LCP2, PIK3R5, ADAM8, CEACAM3, GRK2, SIGLEC9, LTB4R, CYBA, PPM1M, PYCARD, BCL6, GSDMD, TCIRG1, TSC22D3, PLCB2, CEACAM4, STXBP2, CD300LB, MAP3K3, NRROS, SEMA4A, RASGRP4, LYN,
MRTFA, TNFRSF1B, MGAT1, PSTPIP1, ALOX5, ADCY7, CD300A, NCF1B, HCLS1, CORO1A, CYBC1, PTPN6, ZFP36, SIGLEC7, RFLNB, FPR1, UNC13D, RASSF5, SUN2, HLA-B, MPEG1, AKNA, RASSF1, MEFV, STX11,
CFP, LLNLF-173C4.2, IRF5, EVI2B, MYO9B, ATP2A3, GNAI2, MCL1, R3HDM4, CARD9, GIMAP8, ADGRE5, C19orf38, DYSF, ATG16L2, LAT2, DEF6, AIF1, TSPAN32, NCF1, ARRB2, FAM157A, SLC12A9, EHBP1L1
